Organism: Mus musculus (genes given as human orthologs)
Source: Harmonizome
observed phenotypes of transgenic mice collected from mouse phenotyping studies

CNR1, DRD3 (increased behavioral withdrawal response; increase in the intensity or duration of behaviors displayed after discontinuation of an addictive substance (Mammalian Phenotype Ontology, MP_0009775))
CDK5R1 (slow extinction of fear memory; impaired ability or inability to extinguish aversive memories associated with a traumatic incident (Mammalian Phenotype Ontology, MP_0012318))
HOXA13 (absent hallux; Aplasia of the hallux, that is, a development defect such that the big toe does not develop. (Human Phenotype Ontology, HP_0012386))
COL2A1, HHAT, LRP2, RDH10, TCOF1 (absent nasal septum; Lack of the cartilage of the nasal septum. (Human Phenotype Ontology, HP_0005273))
FBXO47, LMX1B (cornea ulcer)
ARX, NEUROD1 (abnormal hippocampus ca4 region morphology; any structural anomaly of the region of the hippocampal formation that is comprised of mossy cells that primarily receive inputs from granule cells in the dentate gyrus in the form of mossy fibers and from pyramidal cells in CA3, and send outputs into the dentate gyrus (Mammalian Phenotype Ontology, MP_0008269))
TCF21 (absent proximal convoluted tubule brush border; failure to form a brush border of densely packed microvilli on the luminal surface of epithelial cells of the proximal convoluted tubule (Mammalian Phenotype Ontology, MP_0011351))
ADAM17, FOXE3, PITX2, TGFB2 (absent corneal endothelium; absence of the single layer of large flattened cells that cover the surface of the cornea (Mammalian Phenotype Ontology, MP_0004283))
TGFB2 (absent spiral limbus; absence of the border of the spiral lamina, i.e. the thickened periosteum covering the upper plate of the bony spiral lamina of the cochlea (Mammalian Phenotype Ontology, MP_0004304))
CPOX, HSF4, MIP (hydropic eye lens fibers; swollen cortical fibers of the eye lens (Mammalian Phenotype Ontology, MP_0001309))
WNT4 (abnormal ovary capsule morphology; any structural anomaly of the tough, fibrous capsule surrounding each ovary (Mammalian Phenotype Ontology, MP_0013311))
BMP8A, MFGE8 (epididymis degeneration; pathological deterioration of the elongated structure connected to the posterior surface of the testis that transports, stores, and matures spermatozoa between testis and vas deferens (Mammalian Phenotype Ontology, MP_0004935))
APAF1, LAMA5, NDST1, SCUBE1, SHROOM3 (absent neurocranium; missing bones of the skull enclosing the brain (Mammalian Phenotype Ontology, MP_0000075))
CRYAA, RB1 (increased lens fiber apoptosis; increase in the number of lens fibers cells undergoing programmed cell death (Mammalian Phenotype Ontology, MP_0008796))
GATA5 (absent clitoral bone; absence of the unique bone located in the clitoris of most mammals except humans (Mammalian Phenotype Ontology, MP_0011850))
PITX1, RUNX2 (small ischium; reduced size of the lowest of the three major bones that constitute each half of the pelvis, distinct at birth but later becoming fused with the ilium and pubis (Mammalian Phenotype Ontology, MP_0004689))
SLC9A4, TGFB1 (gastric necrosis; morphological changes resulting from pathological death of gastric tissue; usually due to irreversible damage (Mammalian Phenotype Ontology, MP_0001653))
ADAM17, CD44, DTX1, IL1R1 (decreased transforming growth factor level; reduced concentration of a paracrine growth factor that has a potential role in embryonic development, cellular differentiation, hormone secretion, and immune function (Mammalian Phenotype Ontology, MP_0008838))
FAS, HLA-DQB1, LAT (increased anti-erythrocyte antigen antibody level; elevated level of antibodies to erythrocyte antigen present in the sera (Mammalian Phenotype Ontology, MP_0004797))
DOCK7, EN1, TP53 (abnormal digit pigmentation; anomaly in the coloration of the fingers or toes due to changes in the amount, shape, or distribution of cells producing pigment (Mammalian Phenotype Ontology, MP_0000569))
HR (enlarged popliteal lymph nodes; increased size of the lymph nodes which drain the legs (Mammalian Phenotype Ontology, MP_0009635))
AMH, FSHR (increased follicle recruitment; greater frequency of the entry of arrested primordial follicles into the pool of growing follicles (Mammalian Phenotype Ontology, MP_0002678))
PAX2, PAX8 (absent uterine horn; absence of either one of the pair of tubular extensions from the uterine body where the uterus and the uterine tubes meet (Mammalian Phenotype Ontology, MP_0009215))
MECOM, PAX1, TCF15 (absent sclerotome; absence of the group of mesenchymal cells that emerge from the ventromedial part of a somite and migrate toward the notochord to give rise to the ribs and vertebrae (Mammalian Phenotype Ontology, MP_0006295))
INSM1, NEUROD1 (increased pancreas apoptosis; increase in the number of cells of the pancreas undergoing programmed cell death (Mammalian Phenotype Ontology, MP_0013220))
CRH, PDE8B (increased urine corticosterone level; an increased amount of corticosterone in the urine compared to the normal state (Mammalian Phenotype Ontology, MP_0011549))
FOXH1, LHX1, OTX2 (absent prechordal mesoderm; absence of or failure to form the area of axial mesoderm that develops into the prechordal plate (Mammalian Phenotype Ontology, MP_0012276))
PAX2 (absent tectum; absence or loss of the rostral part of the midbrain roof (Mammalian Phenotype Ontology, MP_0006106))
ADORA1, KCNJ1, SLC12A1 (abnormal tubuloglomerular feedback response; any anomaly in the blood flow control mechanism that is operated in the juxtaglomerular apparatus of the kidney and involved in renal autoregulation by limiting changes in the glomerular filtration rate. TGF responds to changes in the concentration of NaCl in the tubular fluid at the level of the macula densa (Mammalian Phenotype Ontology, MP_0011295))
CYP19A1, FSHR, GATA5, INHBA (enlarged clitoris; Increased size of the clitoris. (Human Phenotype Ontology, HP_0000057))

Collection: MPO Gene-Phenotype Associations
